# psychiatric

Organism: Homo sapiens
Source: Harmonizome dataset GeneRIF Biological Term Annotations
Set type: biological term
Association: gene-biological term associations from literature-supported statements describing functions of genes
Measurement: association by literature curation

Genes (102):
MAOB, BCS1L, RYR1, GFAP, HTR3B, TACR1, C9orf72, CSNK1E, PINK1, AR, BRD1, FMR1, SQSTM1, ADRA2A, DAOA, HTT, KCNJ3, NOS1AP, NDEL1, SCN1A, IL1B, HTR2A, DEL22Q11.2, PTEN, PRNP,
HCRT, DIXDC1, CHRNA7, CACNA1C, APC, CHRNA5, CHRNB4, ANKRD11, HTR1A, CSNK1D, GRIN1, PRODH, RTN4R, GPR85, TNF, DISC1, NR5A1, TPI1, NOTCH3, SP4, SLC38A1, DRD2, CYP21A2, ALDH1A1, DRD3,
DISC2, PRKN, GLT8D1, SLC6A3, ANKK1, IL18, MAPT, NRG1, S100B, ALAD, PCM1, CRTC1, SAT1, GPM6A, NRXN1, NR3C1, SLC1A2, SCN8A, GABRA6, WNT1, DRD4, HTR1B, SGCE, CRH, RELN,
ADIPOQ, OXTR, FKBP5, HTR2C, ITIH3, RAB2A, VIPR2, TPH1, SNRNP70, CYP2D6, CYP2C19, CACNA1D, MAOA, COMT, QKI, TBX1, CRP, TPH2, PIK3CD, FIG4, WFS1, GHRL, CHRNA3, BDNF, DAOA-AS1,
SLC6A4, BDKRB2
